# CTD-2541J13.1

Organism: Homo sapiens
Source: miEAA, NPInter mature

microRNAs (1):
hsa-miR-106a-3p
